# ICD10:D71

Organism: Homo sapiens
Source: DISEASES (Jensen lab), knowledge channel; confidence from 1 to 5

Genes annotated directly (1):
- CYBC1 (cytochrome b-245 chaperone 1): confidence 4, UniProtKB-KW

Genes annotated directly: confidence 5, MedlinePlus | confidence 4, UniProtKB-KW (5):
NCF2 CYBA NCF4 NCF1 CYBB
